# Regulation of Defense Response (GO:0031347)

Organism: Homo sapiens
Source: Enrichr library GO Biological Process 2026
Set type: genes annotated to a Gene Ontology biological process
Resource: http://www.geneontology.org/

Genes (109):
PTPN22, BCL6, PIK3AP1, ERAP1, ALOX15, NLRP9, NLRP1, NLRP11, ELMOD2, ALOX5, AHSG, LRP8, NLRP14, CCR2, APPL1, IL1R1, FCGR2B, SPATA2, SETD6, SBNO2, NLRP2, NR1D2, TRAF3, IFI16, PARK7,
ZBP1, NLRP4, RNF135, N4BP1, TKFC, CMKLR2, BIRC2, CASP8, AKNA, BRD4, LACC1, ZMPSTE24, PYCARD, SAMHD1, TIRAP, SEMA7A, NFE2L2, NLRP7, SELE, IL37, DAGLB, PSMA6, APOE, CD300C, WNT5A,
CASP4, MGLL, FGR, SKP1, RELA, CELF1, FBXO3, HERC5, IL20, AGTR1, CMKLR1, MYD88, BIRC3, PTGS2, NLRP8, XCL1, NLRP13, NLRP10, CUL1, JAK2, USP18, NLRP6, ARMH4, ANXA1, FOXP1,
ACE2, HCK, GATA6, CMA1, LETMD1, SHPK, PTGES, RARRES2, LRRC19, NOD2, XIAP, CYLD, NLRP3, TREM2, FBXL2, CD300A, APPL2, CD300E, IL36R, NLRP5, TNFSF4, BST1, IRF1, CASP1, DHX58,
RBX1, GRN, ADAMTS12, BCL6B, CD300H, GGT1, UFL1, NLRP12, AREL1
